# establishment or maintenance of cell polarity regulating cell shape

Organism: Homo sapiens
Source: Gene Ontology annotations
Aspect: biological process
Evidence codes: IBA biological aspect of ancestor; IMP mutant phenotype; ISS sequence or structural similarity

Any cellular process that results in the specification, formation or maintenance of a polarized intracellular organization or cell growth patterns that regulate the shape of a cell.

Genes annotated directly (4):
- MARK2 (microtubule affinity regulating kinase 2): involved in, ISS (occurs in hippocampal neuron; results in development of axon) PMID:16717194
- PARVA (parvin alpha): involved in, IBA
- PARVB (parvin beta): involved in, IMP PMID:15005707; IBA
- PARVG (parvin gamma): involved in, IBA

Identifier: GO:0071963
Parent terms: is a establishment or maintenance of cell polarity; is a regulation of cell shape
